# rRNA (adenine) methyltransferase activity

Organism: Saccharomyces cerevisiae S288C
Source: Gene Ontology annotations
Aspect: molecular function
Evidence codes: IBA biological aspect of ancestor; IEA electronic annotation; IMP mutant phenotype

Catalysis of the reaction: S-adenosyl-L-methionine + rRNA = S-adenosyl-L-homocysteine + rRNA containing methyladenine.

Genes annotated directly (2):
- BMT2 (25S rRNA (adenine2142-N1)-methyltransferase): enables, IMP PMID:23558746; IBA; IEA
- RRP8 (25S rRNA (adenine645-N1)-methyltransferase): enables, IMP PMID:23180764; IEA

Further genes annotated to more specific terms (1):
DIM1

Identifier: GO:0016433
Parent terms: is a rRNA methyltransferase activity
Child terms with annotated genes: rRNA (adenine-N6,N6-)-dimethyltransferase activity (1); rRNA (adenine-N1-)-methyltransferase activity (1)
